Kinase: MELK (maternal embryonic leucine zipper kinase)
Organism: Homo sapiens
Source: KEA3, PhosphoSitePlus 2021 library
Content: substrates from PhosphoSitePlus

Substrates (4):
CDC25B, EIF4B, EZH2, MELK
